Organism: Homo sapiens
Source: MSigDB 2026.2.Hs, GO biological process

Members (10):
IL12RB1, IL23R, FLT3LG, IL12A, FCGR3A, IL18, IL23A, HLA-E, IL12B, IL12RB2

Gene set: GOBP_POSITIVE_REGULATION_OF_NATURAL_KILLER_CELL_PROLIFERATION
positive regulation of natural killer cell proliferation
Exact source: GO:0032819
